Organism: Homo sapiens
Source: Harmonizome dataset DisGeNET Gene-Phenotype Associations
Set type: phenotype
Association: gene-phenotype associations curated from genetic association studies
Measurement: genetic association by data aggregation from genome-wide association and other genetic association studies

Genes (99):
ADGRG6, AGT, ALDH1A2, AMPD3, APOA5, ARHGAP42, ATP2B1, ATXN2, BANK1, BUD13, C1GALT1, CABCOCO1, CACNA1H, CACNB2, CAPZA1, CASZ1, CCN3, CDH13, CDYL2, CFDP1, CLCN6, CNNM2, COL21A1, COX16, CSK,
CYP17A1, DAPK1, EEFSEC, EHBP1L1, ENPEP, FAM13A, FES, FGD5, FHIT, GCKR, GOSR2, GTF2I, GUCY1A1, HDAC7, HECTD4, HFE, HSF2BP, HTR4, IPO7, KCNMA1, KLF13, KLHL32, LPL, LSP1, MAP4,
MECOM, MMP26, MSRA, MTHFR, MYO16, MYO9B, NMT1, NOS3, NPR3, NT5C2, NXN, OR4C15, OR5W2, PHACTR1, PKN2, PLCD3, PLCE1, PLEKHA7, PLEKHG1, PMS1, POC1B, PRC1, RERE, RRM2, RSRC1,
SH2B3, SLC24A4, SLC35F3, SLC39A8, SOX6, STK39, SUB1, SYNJ2BP, SYNJ2BP-COX16, TBC1D7, TENT5A, TGFBR2, TMEM219, TNRC6A, TNXB, ULK4, USH2A, WNT3, YWHAZ, ZDHHC18, ZNF532, ZNF652, ZNF831, ZPR1

Gene set: Blood Pressure
PRESSURE of the BLOOD on the ARTERIES and other BLOOD VESSELS. (Experimental Factor Ontology, EFO_0004325)
Link: https://www.disgenet.org/browser/0/1/0/C0005823
